Organism: Mus musculus
Source: miEAA, NPInter mature

microRNAs (10):
mmu-miR-302d-3p, mmu-miR-200a-3p, mmu-miR-294-3p, mmu-miR-291a-3p, mmu-miR-295-3p, mmu-miR-342-3p, mmu-miR-133c, mmu-miR-141-3p, mmu-miR-302b-3p, mmu-miR-302c-3p

microRNA set: NONMMUG037046
